Organism: Pseudomonas aeruginosa PAO1
Source: Gene Ontology annotations
Aspect: molecular function
Evidence codes: IBA biological aspect of ancestor

Genes annotated directly (1):
- PA4400 (hypothetical protein): enables, IBA

GO term: 8-oxo-dGDP phosphatase activity
Catalysis of the reaction 8-oxo-dGDP + H2O = 8-oxo-dGMP + phosphate.
Identifier: GO:0044715
Parent terms: is a nucleoside diphosphate phosphatase activity
